Organism: Homo sapiens
Source: ChEA3 tissue library, upper GI
Content: genes co-expressed with the factor in samples of this tissue

Co-expressed genes (300):
KMT2D, ZBTB7B, NBEAL2, VPS13D, ABLIM1, SBF1, CASZ1, HIPK2, UNC13B, C6orf132, H2AC16, ZBTB7A, EHF, RNF213, AKR1B10, DUOX1, SLC22A23, RASAL1, PRKCH, CDC42BPG, AHNAK2, ITPKC, SCNN1A, FAT2, SACK1G,
UBR4, IGF2R, GRAMD4, ATP11B, LRP1, HTT, ZZEF1, PLXNB1, PDXK, CDC42BPB, FOSL2, PROM2, ABCC1, CEACAM5, SORT1, ACAP3, TGM1, ALDH3A1, FHIP1A, CELSR2, PLEKHM1, PPARGC1B, TTC22, KLHDC7A, PPP2R5A,
FBXW2, RP11-680L20.1, PCDH1, TFCP2L1, EPHA1, NDST1, ANKRD30BL, AC114812.9, SMG1P4, CUL9, CDHR1, ITPR2, ADCY3, H3C2, GOLGA3, DGCR8, BLTP2, MYH14, NOP53, DTX2P1, MAPK9, NIBAN2, ABCA7, PATJ, CA12,
PARP4, CRYBG1, H1-4, DAB2IP, PCNX3, SACK1B, SCAP, RNF225, TENT5B, GCN1, TRAPPC10, ZBTB7C, MYO18A, RELL1, PKP3, HUWE1, HECTD4, CERS3, ADAM15, CTC1, PTK6, EPAS1, DOCK9, C19orf48P, EVPL,
RP11-829H16.5, UGT1A4, NCCRP1, CRYBG2, CHPF2, CTC-470E21.1, RP11-443P15.2, HES7, GRB7, KIAA1671, P2RY2, DOT1L, UGT1A5, CCNL1, CAPN15, MGAT4B, GAK, SLC6A1, EPHA2, SDR16C5, WNK1, CTD-2024I7.1, PZP, CES2, MAP3K6,
MPZL2, SPTBN2, HRNR, TAS1R3, STAT3, EIF4EBP2, RP11-272L13.4, DNAJB3P, AC124914.3, CEACAM1, SLFNL1, GPT2, RP11-160A9.3, OTOP3, GPR157, SIAE, TIAM1, VMP1, TMEM45B, CTNND1, KIF1C, ZNF75A, PNPLA6, TAF1D, DSP,
PCED1CP, ESRRA, DPP9, CD2, A2ML1, PKD1, GNL3, XDH, ACACB, GLTP, CLIC3, PDZK1IP1, LSS, RPL17P11, ZNF185, MIR1199, ERBB2, PTPRS, CLUH, EPS8L2, SIGLEC1, FCGR2A, SLC7A1, GJB6, ME1,
SQOR, ADCY9, HS3ST3A1, LDHD, ACACA, RP11-1007J8.1, RNPEPL1, MICALL1, RPL3, H1-5, STIM1, RAPGEF5, MAP3K9, CLTB, EIF4A2, ZNF460, RP11-241F15.9, LETM1, DSG3, LMTK2, ARHGEF5, H3C8, SACK1F, GIPC1, HR,
CYP4F22, CSKMT, TRANK1, DDX39B, RP11-241F15.3, RALGAPA2, RP11-314N13.10, TIMM9P1, ZNF219, AHNAK, H4C9, PLEKHA7, ATP8B1, ARFGEF2, RP11-17P16.2, MARK2P8, H4C2, MDN1, BIRC6, MZT1P1, PGD, RP11-573M3.3, RELCH, SUSD4, LYPD3,
SNHG32, GRK6P1, ADH7, PPL, EDEM1, DNAH1, DSC2, LRP10, CYCSP38, MAB21L4, CTD-2381F24.1, AL590762.10, ANXA11, TRIM29, KRT6C, GRHL3, SREBF2, SMG1, RP11-162P23.2, SHROOM3, TMEM107, MINK1, COBLL1, ARF1P2, AMBRA1,
TPMTP2, AQP3, RP11-46I1.2, PGLYRP3, DSG4, SOWAHB, H6PD, KL, RAB3D, ALOX15B, KLF9, ARHGEF11, RP11-347H15.2, CDCA4P2, TMEM154, KLK5, FRYL, SCAND3, PLEKHG6, POF1B, GSN, KIAA1217, CDCA4P4, RP11-767L7.1, SBNO2,
IL1RN, ZNRF2, RHCG, MYCBP2, CABIN1, RP11-255H23.5, IL13RA1, AC011513.3, GFOD1, MARCKSL1P1, TMEM54, RP11-345J4.3, EIF4EBP1P1, C15orf62, UBAP2, CNOT12, GJB2, DNHD1, FAM20A, ARHGAP27, SPG11, DSC3, IKZF2, EPN3, NLRX1

Transcription factor: RREB1 (ras responsive element binding protein 1)
